PMC2895966 F2
Homo sapiens, Enrichr library PFOCR Pathways 2023

Study: PMC2895966
Set type: genes read from a pathway figure of a published paper
Resource: https://pfocr.wikipathways.org/

Genes (9):
- BID (BH3 interacting domain death agonist)
- CASP3 (caspase 3)
- CASP8 (caspase 8)
- CASP9 (caspase 9)
- DAXX (death domain associated protein)
- FADD (Fas associated via death domain)
- FAS (Fas cell surface death receptor)
- TNF (tumor necrosis factor)
- TRAF2 (TNF receptor associated factor 2)
